Organism: Canis lupus familiaris
Source: Gene Ontology annotations
Aspect: biological process
Evidence codes: IEA electronic annotation

Genes annotated directly (1):
- RMI2 (RecQ mediated genome instability 2): involved in, IEA

GO term: maintenance of rDNA
Any process involved in sustaining the fidelity and copy number of rDNA repeats.
Identifier: GO:0043007
Synonyms: rDNA maintenance; ribosomal DNA maintenance
Parent terms: is a maintenance of DNA repeat elements
